congenital disorder of glycosylation type II
Rattus norvegicus, Rat Genome Database disease ontology annotations

A congenital disorder of glycosylation that involves malfunctioning trimming or processing of the protein-bound oligosaccharide chain.

Identifier: DOID:0050571
Synonyms: CDG II; CDGII; congenital disorder of glycosylation type 2
Parent terms: is a congenital disorder of glycosylation
Child terms with annotated genes: congenital disorder of glycosylation type IIbb (1); congenital disorder of glycosylation type IIr (1); congenital disorder of glycosylation type IIt (1); congenital disorder of glycosylation type IIv (1); congenital disorder of glycosylation type IIw (1); congenital disorder of glycosylation type IIy (1); congenital disorder of glycosylation type IIz (1); congenital disorder of glycosylation type IIa (1); congenital disorder of glycosylation type IIb (1); congenital disorder of glycosylation type IIc (1); congenital disorder of glycosylation type IId (1); congenital disorder of glycosylation type IIe (2); congenital disorder of glycosylation type IIf (1); congenital disorder of glycosylation type IIg (1); congenital disorder of glycosylation type IIh (1); congenital disorder of glycosylation type IIi (2); congenital disorder of glycosylation type IIj (1); congenital disorder of glycosylation type IIk (1); congenital disorder of glycosylation type IIl (1); congenital disorder of glycosylation type IIm (2); congenital disorder of glycosylation type IIn (3); congenital disorder of glycosylation type IIo (1); congenital disorder of glycosylation type IIp (1); congenital disorder of glycosylation type IIq (1); immunodeficiency 47 (1); Congenital Disorder of Glycosylation Type IIaa (1); Congenital disorder of glycosylation, type IICC (1)
Evidence codes: ISO sequence orthology

Genes annotated directly (2):
- Alg2 (ALG2, alpha-1,3/1,6-mannosyltransferase): ISO from CTD; ISO from ClinVar PMID:25741868
- Atp6ap1 (ATPase H+ transporting accessory protein 1): ISO from ClinVar PMID:25741868

Further genes annotated to more specific terms (31):
- Atp6ap2 (ATPase H+ transporting accessory protein 2)
- B4galt1 (beta-1,4-galactosyltransferase 1)
- Camlg (calcium modulating ligand)
- Cep290 (centrosomal protein 290)
- Cog1 (component of oligomeric golgi complex 1)
- Cog2 (component of oligomeric golgi complex 2)
- Cog3 (component of oligomeric golgi complex 3)
- Cog4 (component of oligomeric golgi complex 4)
- Cog5 (component of oligomeric golgi complex 5)
- Cog6 (component of oligomeric golgi complex 6)
- Cog7 (component of oligomeric golgi complex 7)
- Cog8 (component of oligomeric golgi complex 8)
- Dus4l (dihydrouridine synthase 4-like)
- Edem3 (ER degradation enhancing alpha-mannosidase like protein 3)
- Elac2 (elaC ribonuclease Z 2)
- Galnt2 (polypeptide N-acetylgalactosaminyltransferase 2)
- Get4 (guided entry of tail-anchored proteins factor 4)
- Mgat2 (alpha-1,6-mannosyl-glycoprotein 2-beta-N-acetylglucosaminyltransferase)
- Mogs (mannosyl-oligosaccharide glucosidase)
- Scaf4 (SR-related CTD-associated factor 4)
- Slc35a1 (solute carrier family 35 member A1)
- Slc35a2 (solute carrier family 35 member A2)
- Slc35c1 (solute carrier family 35 member C1)
- Slc37a4 (solute carrier family 37 member 4)
- Slc39a8 (solute carrier family 39 member 8)
- Ssx1 (SSX family member 1)
- Stx5 (syntaxin 5)
- Tmem165 (transmembrane protein 165)
- Uggt1 (UDP-glucose glycoprotein glucosyltransferase 1)
- Vma12 (vacuolar ATPase assembly factor VMA12)
- Vma22 (vacuolar ATPase assembly factor VMA22)
